Organism: Homo sapiens
Source: Gene Ontology annotations
Aspect: biological process
Evidence codes: ISS sequence or structural similarity

Genes annotated directly (2):
- DIP2A (DIP2 acetate--CoA ligase A): involved in, ISS
- DIP2B (DIP2 acetate--CoA ligase B (putative)): involved in, ISS

GO term: positive regulation of peptidyl-lysine acetylation
Any process that activates or increases the frequency, rate or extent of peptidyl-lysine acetylation.
Identifier: GO:2000758
Parent terms: is a positive regulation of protein acetylation; is a regulation of peptidyl-lysine acetylation
Regulates: positively regulates peptidyl-lysine acetylation
